Organism: Xenopus tropicalis
Source: Gene Ontology annotations
Aspect: molecular function
Evidence codes: IBA biological aspect of ancestor; IEA electronic annotation

Genes annotated directly (1):
- cmah (cytidine monophospho-N-acetylneuraminic acid hydroxylase): enables, IEA; IBA

GO term: CMP-N-acetylneuraminate monooxygenase activity
Catalysis of the reaction: CMP-N-acetyl-beta-neuraminate + 2 Fe(II)-[cytochrome b5] + 2 H+ + O2 = CMP-N-glycoloyl-beta-neuraminate + 2 Fe(III)-[cytochrome b5] + H2O.
Identifier: GO:0030338
Synonyms: CMP-N-acetylneuraminic acid hydroxylase activity
Parent terms: is a oxidoreductase activity, acting on paired donors, with incorporation or reduction of molecular oxygen, another compound as one donor, and incorporation of one atom of oxygen
